Compounds and their targets, DGIdb
Organism: Homo sapiens

AMOSULALOL: ADRA2C (TTD); ADRB3 (TTD)
APRACLONIDINE HYDROCHLORIDE: ADRA2C (agonist; ChEMBL); ADRA2A (agonist; ChEMBL); ADRA2B (agonist; ChEMBL)
APRACLONIDINE: ADRA2C (agonist; GuideToPharmacology); ADRA2A (agonist; GuideToPharmacology, TEND, TTD, TdgClinicalTrial)
ORM-12741: ADRA2C (inhibitor; ChEMBL, TTD)
MK-912: ADRA2C (inhibitor; GuideToPharmacology); ADRA2A (inhibitor; DTC, GuideToPharmacology); ADRA2B (inhibitor; GuideToPharmacology)
RX821002: ADRA2C (inhibitor; GuideToPharmacology); ADRA2A (inhibitor; DTC, GuideToPharmacology); ADRA2B (inhibitor; GuideToPharmacology)
BUFURALOL: ADRB1 (DTC)
DICHLOROISOPROTERENOL: ADRB1 (DTC); ADRB2 (DTC)
Beta blocking agents, selective: ADRB1 (PharmGKB); NEDD4L (PharmGKB); BST1 (PharmGKB)
ARBUTAMINE: ADRB1 (TEND, TTD, TdgClinicalTrial)
OXPRENOLOL: ADRB1 (TEND, TTD, TdgClinicalTrial); ADRB2 (TEND, TdgClinicalTrial)
METIPRANOLOL: ADRB1 (TEND, TTD, TdgClinicalTrial); ADRB2 (TEND, TdgClinicalTrial); AR (DTC)
BEVANTOLOL: ADRB1 (TEND, TdgClinicalTrial); DRD2 (TTD)
COR-1: ADRB1 (TTD)
ANISODAMINE: ADRB1 (TTD)
BRL35135: ADRB1 (TTD)
LEVOBETAXOLOL: ADRB1 (TTD)
Galnobax: ADRB1 (TTD)
BRETYLIUM: ADRB1 (TTD)
DIPIVEFRIN: ADRB1 (TTD); ADRA2A (TEND, TdgClinicalTrial)
PROTOKYLOL HYDROCHLORIDE: ADRB1 (TTD); ADRB2 (agonist; ChEMBL)
Anisodine: ADRB1 (TTD); CHRM5 (TTD)
YM-16151-4: ADRB1 (TTD); SLC25A20 (TTD)
[3H](-)CGP 12177: ADRB1 (agonist, inhibitor; GuideToPharmacology)
XAMOTEROL: ADRB1 (agonist; ChEMBL, GuideToPharmacology)
PRENALTEROL: ADRB1 (agonist; GuideToPharmacology)
LEVOSALBUTAMOL: ADRB1 (agonist; GuideToPharmacology)
T-0509: ADRB1 (agonist; GuideToPharmacology)
(-)-RO 363: ADRB1 (agonist; GuideToPharmacology)
DENOPAMINE: ADRB1 (agonist; GuideToPharmacology); DRD2 (TTD)
DOBUTAMINE: ADRB1 (agonist; GuideToPharmacology, TEND, TTD, TdgClinicalTrial); DRD1 (DTC)
LEVOBETAXOLOL HYDROCHLORIDE: ADRB1 (inhibitor; ChEMBL)
LANDIOLOL: ADRB1 (inhibitor; ChEMBL)
METOPROLOL FUMARATE: ADRB1 (inhibitor; ChEMBL)
BISOPROLOL FUMARATE: ADRB1 (inhibitor; ChEMBL)
ACEBUTOLOL HYDROCHLORIDE: ADRB1 (inhibitor; ChEMBL)
ESMOLOL HYDROCHLORIDE: ADRB1 (inhibitor; ChEMBL); ADRB2 (inhibitor; ChEMBL)
OXPRENOLOL HYDROCHLORIDE: ADRB1 (inhibitor; ChEMBL); ADRB2 (inhibitor; ChEMBL)
METIPRANOLOL HYDROCHLORIDE: ADRB1 (inhibitor; ChEMBL); ADRB2 (inhibitor; ChEMBL)
TIMOLOL MALEATE: ADRB1 (inhibitor; ChEMBL); ADRB2 (inhibitor; ChEMBL); TNF (NCI)
